Transcription factor: ZNF184 (zinc finger protein 184)
Species: Homo sapiens
Database: ChEA3 tissue library, all tissues
Content: genes co-expressed with the factor in samples of this tissue

Co-expressed genes (300):
BFSP1, RNPEPL1, KIR2DL1, PARP15, RAB29, UBA52P6, TBX21, ERMARD, MRPL23, UMPS, AC090498.1, CTD-2375G15.1, SNTG2, H1-2, CCDC159, LSM8, MOK, MAGOH, NSFP1, RP11-384B12.2, RPL27AP, CENPF, LRRC7, ACTG1P9, RPL24P8,
ZNF547, RPL7AP31, KATNBL1, NEMF, HEATR6, ENPP7P10, GIMAP7, NXPH1, ACAP2, SPAAR, PITPNB, REEP1, ZNF345, ARRDC3, SGO2, RPL13P4, MBIP, EXOSC2, ZNF420, ZNF84, SLC26A5, AP1S3, RPL23AP37, RC3H1, EIF5AP2,
ITGAL, CTD-2062A1.2, AC019070.1, ZNF181, BMS1P1, ATAD2B, CKAP2, ZNF644, ZNF280C, RO60, SLC22A3, HTR3C, NRG4, UBA6, HNRNPR, KRASP1, MAP3K7, NUS1, CXADR, BAZ2B, C2orf69, CAPS2, SLC25A14P1, RAP1GDS1, ZFP1,
NUP54, RPL5P22, PGAP1, ASNSD1, NIPSNAP2, INTS6L, AC011155.1, CCDC92, HDAC2, PRKX, LRIF1, RP11-288G3.4, CNOT8, MPHOSPH9, CCDC121, PTBP2, SRSF3, SRP9, FNBP1L, SUMO2, MYNN, DCTN4, BCL2L14, CATSPERT, NDUFB1P2,
AASDHPPT, MAPK7, AC007906.1, ANKRD36, LAT, NREP, GTF2IP14, STMN1, HNRNPDL, NDUFA6, ZNF451, ZBED11, ZNF714, MARCKS, RP11-350D17.3, ZNF876P, ZNF830, TMEM74, ESCO1, MLLT11, GTF2H2C, NPIPB11, ZBTB41, XRCC2, CEP57,
PIGF, NCBP1, RP11-731D1.1, CALM2, DUXAP1, DCTN6, CEP57L1, USP37, CCDC82, TCERG1, TMEM232, GGNBP1, RP11-411B10.8, RP11-478H16.1, MAPK8, NOS3, HOXA2, MRPL42, ZNF562, RP11-1148O4.1, WSB1, TRIM59, CCDC90B, PARP16, SH2D3C,
ZNF695, ZNF557, SNRPD3, AC090958.1, MMP20, ZNF211, CECR7, IGHMBP2, GSTA4, CFL1P1, AP1AR, CEP152, TMEM256P2, GSPT2, VBP1, SSBP2, AC073135.8, CICP6, GCNT2P1, SNAPC3, FCF1P6, KIAA1586, ZNF426, SMN2, MAP1LC3BP1,
OBI1, RP11-172F4.2, RP11-747H7.1, ABI2, FAM184A, STAG1, ASS1P5, EPHA5, RSPRY1, HDAC8, TRIM36, G2E3, TAFA1, RP11-553K23.2, SSX2B, ATG4C, CTC-543D15.1, DCLRE1C, RP11-460E7.8, MCMBP, ATAD5, SOCS4, SOX11, RP11-206P5.2, ZNF627,
PXYLP1, OXR1, CCDC138, WNK3, CICP19, VSTM1, VWC2, CDC27, CDC42EP3P1, ATXN7L3B, CCDC15, HLTF, LIPT1, OFD1P17, C9orf72, DYNAP, DNAJA1, RPS3AP35, RP11-432B6.1, PPIP5K2, RP11-317B17.4, MAN1A2P1, RPS12P31, PPP4R3B, LCOR,
SUGT1, NAA15, ZNF497, AC007395.4, RP4-738P11.4, RP11-420J11.1, THAP9, C10orf88, AC006386.1, AC012005.1, WDR47, GDAP1, GSKIP, MARK2P8, KCNN3, CLDN12, TNRC6C, RP11-16E23.4, TSLIG2, ZNF569, COX6B2, PCDHB2, BRMS1L, PPIL4, HNRNPLL,
PPP1R8P1, TOP2B, RP11-844G16.1, CNGA1, RP11-298A10.1, RIF1, SIGLECL1, CYFIP2, MORF4L1, SSX6P, RASL10B, PLK4, CEP78, EPHA4, TTC3, SCAI, SATB2, KLF7, ZGRF1, CEP170, ATF7IP, PCMTD2, MMS22L, SS18L2, COX4I1P1,
KIF3A, SKA2, AWAT1, AC007559.1, CDC42BPA, CCDC66, FAM117B, TUBB8P1, LRRC40, SOHLH2, SLC39A10, SCAPER, SEPTIN7, SMAP1, TRIP4, ALG11, IFT81, TMPO, MRE11, GPBP1, TEX55, PARP2, RAC1P4, RP11-382J24.2, RBM17P2
